GO term: nucleobase transmembrane transporter activity
Species: Gallus gallus
Database: Gene Ontology annotations
Description: Enables the transfer of a nucleobase, any nitrogenous base that is a constituent of a nucleoside, nucleotide, or nucleic acidfrom one side of a membrane to the other.
Identifier: GO:0015205
Parent terms: is a transmembrane transporter activity
Child terms with annotated genes: purine nucleobase transmembrane transporter activity (4); pyrimidine nucleobase transmembrane transporter activity (3); nucleobase:monoatomic cation symporter activity (2)
Aspect: molecular function
Evidence codes: IEA electronic annotation

Genes annotated directly (1):
- SLC29A3 (solute carrier family 29 member 3): enables, IEA

Further genes annotated to more specific terms (3):
SLC28A3, SLC29A1, SLC43A3
